Organism: Saccharomyces cerevisiae
Source: YeastCyc, ConsensusPathDB

Genes (12):
- MET12 (methylenetetrahydrofolate reductase (NAD(P)H) MET12)
- GCV2 (glycine decarboxylase subunit P)
- FAU1 (5-formyltetrahydrofolate cyclo-ligase)
- SHM2 (glycine hydroxymethyltransferase SHM2)
- GCV1 (glycine decarboxylase subunit T)
- ADE3 (trifunctional formate-tetrahydrofolate ligase/methenyltetrahydrofolate cyclohydrolase/methylenetetrahydrofolate dehydrogenase ADE3)
- MIS1 (trifunctional formate-tetrahydrofolate ligase/methenyltetrahydrofolate cyclohydrolase/methylenetetrahydrofolate dehydrogenase MIS1)
- MET13 (methylenetetrahydrofolate reductase (NAD(P)H) MET13)
- MTD1 (methylenetetrahydrofolate dehydrogenase (NAD(+)))
- GCV3 (glycine decarboxylase subunit H)
- LPD1 (dihydrolipoyl dehydrogenase)
- SHM1 (glycine hydroxymethyltransferase SHM1)

Pathway: folate transformations
